uracil DNA N-glycosylase activity
Danio rerio, Gene Ontology annotations

Catalysis of the cleavage of the N-C1' glycosidic bond between the damaged DNA base and the deoxyribose sugar, releasing a free base and leaving an apyrimidinic (AP) site. Enzymes with this activity recognize and remove uracil bases in DNA that result from the deamination of cytosine or the misincorporation of dUTP opposite an adenine.

Identifier: GO:0004844
Synonyms: uracil-DNA glycosylase activity
Parent terms: is a deaminated base DNA N-glycosylase activity
Child terms with annotated genes: single-strand selective uracil DNA N-glycosylase activity (1)
Aspect: molecular function
Evidence codes: IEA electronic annotation

Genes annotated directly (1):
- ungb (uracil DNA glycosylase b): enables, IEA

Further genes annotated to more specific terms (1):
- smug1 (single-strand-selective monofunctional uracil-DNA glycosylase 1)
